Disease: cancer
Species: Rattus norvegicus
Database: Alliance of Genome Resources disease annotations
Description: A disease of cellular proliferation that is malignant and primary, characterized by uncontrolled cellular proliferation, local cell invasion and metastasis.
Identifier: DOID:162
Synonyms: cancers; malignant neoplasm; malignant tumor; primary cancer
Parent terms: is a disease of cellular proliferation
Child terms with annotated genes: organ system cancer (2357); cell type cancer (1723)
Further genes annotated only to more specific terms: 2215
Evidence codes: IEA electronic annotation; IMP mutant phenotype

Associated genes (462):
- Wwtr1: implicated via orthology, IEA based on yki (Dme)
- Kntc1: implicated via orthology, IEA based on rod (Dme)
- Cand1: implicated via orthology, IEA based on cand-1 (Cel)
- Hipk3: implicated via orthology, IEA based on Hipk (Dme)
- Gli2: implicated via orthology, IEA based on Gli2 (Mmu), ci (Dme)
- Ppp6r3: implicated via orthology, IEA based on fmt (Dme)
- Pik3cb (phosphatidylinositol-4,5-bisphosphate 3-kinase, catalytic subunit beta): implicated via orthology, IEA based on Pi3K92E (Dme)
- Cdh20: implicated via orthology, IEA based on shg (Dme)
- Cdk1 (cyclin-dependent kinase 1): implicated via orthology, IEA based on CDC28 (Sce)
- Snf8: implicated via orthology, IEA based on lsn (Dme)
- Tpi1l1: implicated via orthology, IEA based on TPI1 (Sce)
- Cnot1: implicated via orthology, IEA based on Not1 (Dme)
- Stat6: implicated via orthology, IEA based on Stat92E (Dme)
- Pip5k1a (phosphatidylinositol-4-phosphate 5-kinase, type 1, alpha): implicated via orthology, IEA based on MSS4 (Sce)
- Sav1: implicated via orthology, IEA based on sav (Dme)
- Tbc1d10a: implicated via orthology, IEA based on MSB3 (Sce)
- Top1: implicated via orthology, IEA based on TOP1 (Sce)
- Vps36: implicated via orthology, IEA based on Vps36 (Dme)
- Phc2: implicated via orthology, IEA based on ph-d (Dme), ph-p (Dme)
- Tti1: implicated via orthology, IEA based on TTI1 (Sce)
- Yap1: implicated via orthology, IEA based on yki (Dme)
- Hras: implicated via orthology, IEA based on HRAS (Hsa), Ras85D (Dme), let-60 (Cel)
- Hsp90ab1-ps13: implicated via orthology, IEA based on HSC82 (Sce)
- Pip5k1c: implicated via orthology, IEA based on MSS4 (Sce)
- Stat4: implicated via orthology, IEA based on Stat92E (Dme)
- Cnot7: implicated via orthology, IEA based on Pop2 (Dme)
- Pcdh7: implicated via orthology, IEA based on shg (Dme)
- Tbx3: implicated via orthology, IEA based on bi (Dme)
- Dlg1: implicated via orthology, IEA based on dlg1 (Dme)
- Hacd1: implicated via orthology, IEA based on PHS1 (Sce)
- Myl9: implicated via orthology, IEA based on sqh (Dme)
- Pten: implicated via orthology, IEA based on Pten (Dme), daf-18 (Cel)
- Itga6: implicated via orthology, IEA based on ina-1 (Cel)
- Dst: implicated via orthology, IEA based on shot (Dme)
- Pip4k2a: implicated via orthology, IEA based on MSS4 (Sce)
- LOC108351703: implicated via orthology, IEA based on RpL27A (Dme)
- Tdpoz2: implicated via orthology, IEA based on rdx (Dme)
- Cnot2: implicated via orthology, IEA based on Rga (Dme)
- Rab5al1: implicated via orthology, IEA based on Rab5 (Dme)
- Arpc4: implicated via orthology, IEA based on ARC19 (Sce)
- Chek1: implicated via orthology, IEA based on grp (Dme)
- Mef2a (myocyte enhancer factor 2a): implicated via orthology, IEA based on Mef2 (Dme)
- Jak2: implicated via orthology, IEA based on hop (Dme)
- Cdipt (CDP-diacylglycerol--inositol 3-phosphatidyltransferase): implicated via orthology, IEA based on PIS1 (Sce)
- Cdh5 (cadherin 5): implicated via orthology, IEA based on shg (Dme)
- Mapk9: implicated via orthology, IEA based on bsk (Dme)
- Dll4: implicated via orthology, IEA based on Delta (Dme)
- Insrr: implicated via orthology, IEA based on InR (Dme)
- Pip4k2b: implicated via orthology, IEA based on MSS4 (Sce)
- Gstt1: implicated via orthology, IEA based on GSTT1 (Hsa)
- Qki: implicated via orthology, IEA based on gld-1 (Cel)
- Itgb1: implicated via orthology, IEA based on pat-3 (Cel)
- Cux2: implicated via orthology, IEA based on ct (Dme)
- Hsd17b12: implicated via orthology, IEA based on IFA38 (Sce)
- Ube3a: implicated via orthology, IEA based on UBE3A (Hsa)
- Cdk6: implicated via orthology, IEA based on cdk-4 (Cel)
- Tpi1l2: implicated via orthology, IEA based on TPI1 (Sce)
- Atp6v1c2 (ATPase H+ transporting V1 subunit C2): implicated via orthology, IEA based on Vha44 (Dme)
- Ppp6c: implicated via orthology, IEA based on PpV (Dme)
- Afdn: implicated via orthology, IEA based on cno (Dme)
- Cbx8: implicated via orthology, IEA based on Pc (Dme)
- Rpl30l1 (ribosomal protein L30-like 1): implicated via orthology, IEA based on RPL30 (Sce)
- Cds2: implicated via orthology, IEA based on CDS1 (Sce)
- Gpsm1: implicated via orthology, IEA based on pins (Dme)
- Esrra: implicated via orthology, IEA based on ERR (Dme)
- Paxip1: implicated via orthology, IEA based on Ptip (Dme)
- Snu13-ps5: implicated via orthology, IEA based on SNU13 (Sce)
- Axin2: implicated via orthology, IEA based on Axn (Dme)
- Adam17: implicated via orthology, IEA based on Tace (Dme)
- Llgl2: implicated via orthology, IEA based on l(2)gl (Dme)
- Tdpoz2l5 (TD and POZ domain containing 2 like 5): implicated via orthology, IEA based on rdx (Dme)
- Akt1 (AKT serine/threonine kinase 1): implicated via orthology, IEA based on akt-1 (Cel)
- Csnk1a1: implicated via orthology, IEA based on HRR25 (Sce)
- Msh2: implicated via orthology, IEA based on MSH2 (Sce)
- Dhdds: implicated via orthology, IEA based on RER2 (Sce)
- Atoh1: implicated via orthology, IEA based on ato (Dme)
- Flad1: implicated via orthology, IEA based on FAD1 (Sce)
- Sec61g: implicated via orthology, IEA based on SSS1 (Sce)
- Gpsm2: implicated via orthology, IEA based on pins (Dme)
- Tsg101: implicated via orthology, IEA based on TSG101 (Dme)
- Stat5a: implicated via orthology, IEA based on Stat92E (Dme)
- Rhobtb2: implicated via orthology, IEA based on RhoBTB (Dme)
- Tia1: implicated via orthology, IEA based on Rox8 (Dme)
- Vps16: implicated via orthology, IEA based on Vps16A (Dme)
- Pold2: implicated via orthology, IEA based on POL31 (Sce)
- Septin7: implicated via orthology, IEA based on pnut (Dme)
- Mapk3: implicated via orthology, IEA based on mpk-1 (Cel), rl (Dme)
- Npas1: implicated via orthology, IEA based on hif-1 (Cel)
- Myl12b (myosin light chain 12B): implicated via orthology, IEA based on sqh (Dme)
- Alkal2: implicated via orthology, IEA based on ALKAL2 (Hsa)
- S100a4: implicated via orthology, IEA based on S100A4 (Hsa)
- Rab5a: implicated via orthology, IEA based on Rab5 (Dme)
- Egfr: implicated via orthology, IEA based on Egfr (Dme)
- Kdr: implicated via orthology, IEA based on Pvr (Dme)
- Idi2l3: implicated via orthology, IEA based on IDI1 (Sce)
- Arid1a: implicated via orthology, IEA based on let-526 (Cel)
- Tp73: implicated via orthology, IEA based on p53 (Dme)
- Nprl3: implicated via orthology, IEA based on NPR3 (Sce)
- Tert: implicated via orthology, IEA based on trt-1 (Cel)
- Atm: implicated via orthology, IEA based on TEL1 (Sce)
- Stx7: implicated via orthology, IEA based on Syx7 (Dme)
- Scrib: implicated via orthology, IEA based on SCRIB (Hsa), scrib (Dme)
- Ptpn2: implicated via orthology, IEA based on Ptp61F (Dme)
- Rb1 (RB transcriptional corepressor 1): implicated via orthology, IEA based on rb1 (Dre)
- Rpl30l3: implicated via orthology, IEA based on RPL30 (Sce)
- Nop2: implicated via orthology, IEA based on NOP2 (Sce)
- Tdpoz2l10: implicated via orthology, IEA based on rdx (Dme)
- Eaf1: implicated via orthology, IEA based on eaf-1 (Cel)
- Tdpoz1-ps5: implicated via orthology, IEA based on rdx (Dme)
- Ctnnb1: implicated via orthology, IEA based on arm (Dme)
- Tmem161a: implicated via orthology, IEA based on emei (Dme)
- Vps25: implicated via orthology, IEA based on Vps25 (Dme)
- Rpl27al7: implicated via orthology, IEA based on RpL27A (Dme)
- Hrasl1: implicated via orthology, IEA based on HRAS (Hsa), Ras85D (Dme), let-60 (Cel)
- Dna2: implicated via orthology, IEA based on DNA2 (Sce)
- Mapk10 (mitogen activated protein kinase 10): implicated via orthology, IEA based on bsk (Dme)
- Thg1l: implicated via orthology, IEA based on THG1 (Sce)
- Ell2l1: implicated via orthology, IEA based on ell-1 (Cel)
- LOC102551575 (isopentenyl-diphosphate delta-isomerase 2-like): implicated via orthology, IEA based on IDI1 (Sce)
- Raf1: implicated via orthology, IEA based on RAF1 (Hsa), Raf (Dme)
- Cdh10: implicated via orthology, IEA based on shg (Dme)
- Get3: implicated via orthology, IEA based on asna-1 (Cel)
- Mef2c (myocyte enhancer factor 2C): implicated via orthology, IEA based on Mef2 (Dme)
- Gnpnat1-ps1: implicated via orthology, IEA based on GNA1 (Sce)
- Tpm4: implicated via orthology, IEA based on TPM4 (Hsa)
- Erbb4: implicated via orthology, IEA based on Egfr (Dme)
- Prox2: implicated via orthology, IEA based on pros (Dme)
- Calm2-ps2: implicated via orthology, IEA based on CMD1 (Sce)
- Sec61g-ps4: implicated via orthology, IEA based on SSS1 (Sce)
- Tomm20: implicated via orthology, IEA based on tomboy20 (Dme)
- Flt4: implicated via orthology, IEA based on Pvr (Dme)
- Tspan17 (tetraspanin 17): implicated via orthology, IEA based on tsp-12 (Cel)
- Cds1: implicated via orthology, IEA based on CDS1 (Sce)
- Wdr18: implicated via orthology, IEA based on pro-1 (Cel)
- Csnk1d: implicated via orthology, IEA based on HRR25 (Sce)
- Gli1 (GLI family zinc finger 1): implicated via orthology, IEA based on ci (Dme)
- Pcdh11x (protocadherin 11 X-linked): implicated via orthology, IEA based on shg (Dme)
- Phc1: implicated via orthology, IEA based on ph-d (Dme), ph-p (Dme)
- Smarcc1: implicated via orthology, IEA based on swsn-1 (Cel)
- Taok2: implicated via orthology, IEA based on Tao (Dme)
- Rhobtb1: implicated via orthology, IEA based on RhoBTB (Dme)
- Ddx5: implicated via orthology, IEA based on DBP2 (Sce)
- Insr: implicated via orthology, IEA based on InR (Dme)
- Pals1: implicated via orthology, IEA based on sdt (Dme)
- Ltk: implicated via orthology, IEA based on Alk (Dme)
- Tdpoz1-ps9: implicated via orthology, IEA based on rdx (Dme)
- Acap1: implicated via orthology, IEA based on cnt-1 (Cel)
- Lck: implicated via orthology, IEA based on Src64B (Dme)
- Sod2: implicated via orthology, IEA based on SOD2 (Sce)
- Dll1 (delta like canonical Notch ligand 1): implicated via orthology, IEA based on Delta (Dme)
- Rbx1: implicated via orthology, IEA based on HRT1 (Sce)
- Ttk: implicated via orthology, IEA based on Mps1 (Dme)
- Ppp2r5b: implicated via orthology, IEA based on pptr-1 (Cel)
- Sin3a: implicated via orthology, IEA based on Sin3A (Dme)
- Sec61gl2: implicated via orthology, IEA based on SSS1 (Sce)
- Jak1: implicated via orthology, IEA based on hop (Dme)
- Rbl2: implicated via orthology, IEA based on Rbf (Dme)
- Kras: implicated via orthology, IEA based on KRAS (Hsa), Ras85D (Dme), let-60 (Cel)
- Wwox: implicated via orthology, IEA based on Wwox (Dme)
- Nek2l1: implicated via orthology, IEA based on Nek2 (Dme)
- Esrrb: implicated via orthology, IEA based on ERR (Dme)
- Cab39: implicated via orthology, IEA based on HYM1 (Sce)
- Rpl27al3: implicated via orthology, IEA based on RpL27A (Dme)
- Rpl27a: implicated via orthology, IEA based on RpL27A (Dme)
- Map2k2: implicated via orthology, IEA based on Dsor1 (Dme)
- Akt2: implicated via orthology, IEA based on akt-1 (Cel)
- Myc: implicated via orthology, IEA based on Myc (Dme)
- Guk1: implicated via orthology, IEA based on GUK1 (Sce)
- Rfk: implicated via orthology, IEA based on FMN1 (Sce)
- Ppp2r5e (protein phosphatase 2 regulatory subunit B', epsilon): implicated via orthology, IEA based on pptr-1 (Cel)
- Tdpoz2l9: implicated via orthology, IEA based on rdx (Dme)
- Hsd17b3: implicated via orthology, IEA based on IFA38 (Sce)
- Psmb3 (proteasome 20S subunit beta 3): implicated via orthology, IEA based on PUP3 (Sce)
- Atr: implicated via orthology, IEA based on mei-41 (Dme)
- Sumo4: implicated via orthology, IEA based on SMT3 (Sce)
- Rpl30-ps1: implicated via orthology, IEA based on RPL30 (Sce)
- Meis1: implicated via orthology, IEA based on CUP9 (Sce)
- Cmpk1: implicated via orthology, IEA based on URA6 (Sce)
- Rpl27al6: implicated via orthology, IEA based on RpL27A (Dme)
- Sec61gl1: implicated via orthology, IEA based on SSS1 (Sce)
- Pgk1l1 (phosphoglycerate kinase 1 like 1): implicated via orthology, IEA based on PGK1 (Sce)
- Sumo2: implicated via orthology, IEA based on SMT3 (Sce)
- Chic2: implicated via orthology, IEA based on tag-266 (Cel)
- Idi2l2: implicated via orthology, IEA based on IDI1 (Sce)
- Itga3: implicated via orthology, IEA based on ina-1 (Cel)
- Ddx17 (DEAD-box helicase 17): implicated via orthology, IEA based on DBP2 (Sce)
- Flt1: implicated via orthology, IEA based on Pvr (Dme)
- Cand2: implicated via orthology, IEA based on cand-1 (Cel)
- Endou: implicated via orthology, IEA based on endu-2 (Cel)
- Map2k1: implicated via orthology, IEA based on Dsor1 (Dme)
- Tyk2: implicated via orthology, IEA based on hop (Dme)
- Fen1: implicated via orthology, IEA based on RAD27 (Sce)
- Plp1: implicated via orthology, IEA based on M6 (Dme)
- Stx12 (syntaxin 12): implicated via orthology, IEA based on Syx7 (Dme)
- Pdgfrb: implicated via orthology, IEA based on Pvr (Dme)
- Kank1: implicated via orthology, IEA based on vab-19 (Cel)
- Arid1b: implicated via orthology, IEA based on let-526 (Cel)
- Ing1: implicated via orthology, IEA based on ing-3 (Cel)
- Calm2: implicated via orthology, IEA based on CMD1 (Sce)
- Smarcc2: implicated via orthology, IEA based on swsn-1 (Cel)
- Itgb2: implicated via orthology, IEA based on pat-3 (Cel)
- Rbl1: implicated via orthology, IEA based on Rbf (Dme)
- Polr2g (RNA polymerase II subunit G): implicated via orthology, IEA based on RPB7 (Sce)
- Matk: implicated via orthology, IEA based on Csk (Dme)
- Rad54l: implicated via orthology, IEA based on okr (Dme)
- Gpm6a: implicated via orthology, IEA based on M6 (Dme)
- Fxn: implicated via orthology, IEA based on YFH1 (Sce)
- D2hgdh: implicated via orthology, IEA based on dhgd-1 (Cel)
- Macf1: implicated via orthology, IEA based on shot (Dme)
- Ercc4 (ERCC excision repair 4, endonuclease catalytic subunit): implicated via orthology, IEA based on RAD1 (Sce)
- Vps18: implicated via orthology, IEA based on dor (Dme)
- Cdk4: implicated via orthology, IEA based on cdk-4 (Cel)
- Pgk2: implicated via orthology, IEA based on PGK1 (Sce)
- Dlg2: implicated via orthology, IEA based on dlg1 (Dme)
- Mef2d (myocyte enhancer factor 2D): implicated via orthology, IEA based on Mef2 (Dme)
- Alk: implicated via orthology, IEA based on ALK (Hsa), Alk (Dme)
- Sqle: implicated via orthology, IEA based on ERG1 (Sce)
- Axin1: implicated via orthology, IEA based on Axn (Dme)
- Cnot8: implicated via orthology, IEA based on Pop2 (Dme)
- Sumo3: implicated via orthology, IEA based on SMT3 (Sce)
- Gdi2 (GDP dissociation inhibitor 2): implicated via orthology, IEA based on GDI1 (Sce)
- Psmb3l2: implicated via orthology, IEA based on PUP3 (Sce)
- Dhfr (dihydrofolate reductase): implicated via orthology, IEA based on DFR1 (Sce)
- Spop: implicated via orthology, IEA based on rdx (Dme)
- Stk3: implicated via orthology, IEA based on hpo (Dme)
- Sumo1: implicated via orthology, IEA based on SMT3 (Sce)
- Slc22a18: implicated via orthology, IEA based on C53B4.3 (Cel)
- Birc3: implicated via orthology, IEA based on Diap1 (Dme)
- Smarca4: implicated via orthology, IEA based on SNF2 (Sce), swsn-4 (Cel)
- Snu13: implicated via orthology, IEA based on SNU13 (Sce)
- Lrrk2: implicated via orthology, IEA based on LRRK2 (Hsa)
- Tdpoz1-ps10: implicated via orthology, IEA based on rdx (Dme)
- Atg4a: implicated via orthology, IEA based on ATG4 (Sce)
- Psma1: implicated via orthology, IEA based on PRE5 (Sce)
- Ssrp1: implicated via orthology, IEA based on POB3 (Sce)
- Erbb3: implicated via orthology, IEA based on Egfr (Dme)
- Notch1: implicated via orthology, IEA based on N (Dme), glp-1 (Cel)
- Lig1: implicated via orthology, IEA based on CDC9 (Sce)
- Shmt1: implicated via orthology, IEA based on Shmt (Dme)
- Ppp1ca (protein phosphatase 1 catalytic subunit alpha): implicated via orthology, IEA based on GLC7 (Sce)
- Cdh3: implicated via orthology, IEA based on CDH3 (Hsa)
- Top1mt: implicated via orthology, IEA based on TOP1 (Sce)
- Jup: implicated via orthology, IEA based on arm (Dme)
- Tpi1: implicated via orthology, IEA based on TPI1 (Sce)
- Cdh18: implicated via orthology, IEA based on shg (Dme)
- Mvk: implicated via orthology, IEA based on ERG12 (Sce)
- Txnl4b: implicated via orthology, IEA based on DIB1 (Sce)
- Grtp1: implicated via orthology, IEA based on MSB3 (Sce)
- Cbx6: implicated via orthology, IEA based on Pc (Dme)
- Pgk1 (phosphoglycerate kinase 1): implicated via orthology, IEA based on PGK1 (Sce)
- Csk (C-terminal Src kinase): implicated via orthology, IEA based on Csk (Dme)
- Cdh2: implicated via orthology, IEA based on shg (Dme)
- Cdh6: implicated via orthology, IEA based on shg (Dme)
- Csnk1e: implicated via orthology, IEA based on HRR25 (Sce)
- Araf: implicated via orthology, IEA based on Raf (Dme)
- Hmbs: implicated via orthology, IEA based on HEM3 (Sce)
- Sin3b: implicated via orthology, IEA based on Sin3A (Dme)
- Kat5 (lysine acetyltransferase 5): implicated via orthology, IEA based on ESA1 (Sce)
- Phc3: implicated via orthology, IEA based on ph-d (Dme), ph-p (Dme)
- Rock1: implicated via orthology, IEA based on Rok (Dme)
- Cdh7: implicated via orthology, IEA based on shg (Dme)
- LOC120097764: implicated via orthology, IEA based on IDI1 (Sce)
- Ret: implicated via orthology, IEA based on Ret (Dme)
- Tyms: implicated via orthology, IEA based on Ts (Dme)
- Tgif1: implicated via orthology, IEA based on CUP9 (Sce)
- Llgl1: implicated via orthology, IEA based on l(2)gl (Dme)
- Notch2: implicated via orthology, IEA based on N (Dme), glp-1 (Cel)
- Cdh11: implicated via orthology, IEA based on shg (Dme)
- Psmc2: implicated via orthology, IEA based on RPT1 (Sce)
- Trappc1: implicated via orthology, IEA based on BET5 (Sce)
- Parvb: implicated via orthology, IEA based on parvin (Dme)
- Stk11: implicated via orthology, IEA based on Lkb1 (Dme)
- Cdh22: implicated via orthology, IEA based on shg (Dme)
- Cnot3: implicated via orthology, IEA based on Not3 (Dme)
- Rabgef1 (RAB guanine nucleotide exchange factor 1): implicated via orthology, IEA based on Rabex-5 (Dme)
- Ugp2: implicated via orthology, IEA based on UGP1 (Sce)
- Frmd6: implicated via orthology, IEA based on ex (Dme)
- Pard3: implicated via orthology, IEA based on baz (Dme)
- Hacd2: implicated via orthology, IEA based on PHS1 (Sce)
- Pcdh1: implicated via orthology, IEA based on shg (Dme)
- Pinx1: implicated via orthology, IEA based on PXR1 (Sce)
- Rab5b: implicated via orthology, IEA based on Rab5 (Dme)
- Gpm6b: implicated via orthology, IEA based on M6 (Dme)
- Psmc5: implicated via orthology, IEA based on RPT6 (Sce)
- Pip5k1b: implicated via orthology, IEA based on MSS4 (Sce)
- Ercc4l1: implicated via orthology, IEA based on RAD1 (Sce)
- Tmem161b: implicated via orthology, IEA based on emei (Dme)
- Ptpn1: implicated via orthology, IEA based on Ptp61F (Dme)
- Rnf2: implicated via orthology, IEA based on Sce (Dme)
- Ell: implicated via orthology, IEA based on ell-1 (Cel)
- Ranbp6: implicated via orthology, IEA based on PSE1 (Sce)
- Spopfm2l2: implicated via orthology, IEA based on rdx (Dme)
- Igf1r: implicated via orthology, IEA based on InR (Dme)
- Arhgef12: implicated via orthology, IEA based on RhoGEF2 (Dme)
- Hipk1 (homeodomain interacting protein kinase 1): implicated via orthology, IEA based on Hipk (Dme)
- Pcdh9: implicated via orthology, IEA based on shg (Dme)
- Vps33a: implicated via orthology, IEA based on car (Dme)
- Alkal1: implicated via orthology, IEA based on ALKAL1 (Hsa)
- Rpl27al5: implicated via orthology, IEA based on RpL27A (Dme)
- Nkx2-2: implicated via orthology, IEA based on ceh-22 (Cel)
- Prkci: implicated via orthology, IEA based on aPKC (Dme)
- Nf2: implicated via orthology, IEA based on Mer (Dme)
- Cdh19: implicated via orthology, IEA based on shg (Dme)
- Itgb8: implicated via orthology, IEA based on pat-3 (Cel)
- Stat3: implicated via orthology, IEA based on Stat92E (Dme)
- Tpk1: implicated via orthology, IEA based on THI80 (Sce)
- Ccne1: implicated via orthology, IEA based on CycE (Dme)
- Fech: implicated via orthology, IEA based on HEM15 (Sce)
- Arhgef11: implicated via orthology, IEA based on RhoGEF2 (Dme)
- Pcdh20: implicated via orthology, IEA based on shg (Dme)
- Spopfm2: implicated via orthology, IEA based on rdx (Dme)
- Top2a: implicated via orthology, IEA based on TOP2 (Sce)
- Mef2b: implicated via orthology, IEA based on Mef2 (Dme)
- Ppp2r5a: implicated via orthology, IEA based on pptr-1 (Cel)
- Ndc80: implicated via orthology, IEA based on NDC80 (Sce)
- Rft1: implicated via orthology, IEA based on RFT1 (Sce)
- Akt3: implicated via orthology, IEA based on akt-1 (Cel)
- Cux1: implicated via orthology, IEA based on ct (Dme)
- Pik3cd: implicated via orthology, IEA based on Pi3K92E (Dme)
- Nras: implicated via orthology, IEA based on Ras85D (Dme), let-60 (Cel)
- Smarca2: implicated via orthology, IEA based on swsn-4 (Cel)
- Cab39l: implicated via orthology, IEA based on HYM1 (Sce)
- Rbbp6: implicated via orthology, IEA based on MPE1 (Sce)
- Ube2i: implicated via orthology, IEA based on UBC9 (Sce)
- Dut: implicated via orthology, IEA based on DUT1 (Sce)
- Itgb7: implicated via orthology, IEA based on pat-3 (Cel)
- Atg4d: implicated via orthology, IEA based on ATG4 (Sce)
- Tgif2: implicated via orthology, IEA based on CUP9 (Sce)
- Mad2l1: implicated via orthology, IEA based on mad2 (Dme)
- Chic1: implicated via orthology, IEA based on tag-266 (Cel)
- Hif1a (hypoxia inducible factor 1 subunit alpha): implicated via orthology, IEA based on hif-1 (Cel)
- Pdgfra: implicated via orthology, IEA based on Pvr (Dme)
- Jak3: implicated via orthology, IEA based on hop (Dme)
- Ipo5: implicated via orthology, IEA based on PSE1 (Sce)
- Hsp90ab1: implicated via orthology, IEA based on HSC82 (Sce)
- Tspan14: implicated via orthology, IEA based on tsp-12 (Cel)
- Rpl30l2: implicated via orthology, IEA based on RPL30 (Sce)
- Parva: implicated via orthology, IEA based on parvin (Dme)
- Itga7: implicated via orthology, IEA based on ina-1 (Cel)
- Calm1: implicated via orthology, IEA based on CMD1 (Sce)
- Esrrg: implicated via orthology, IEA based on ERR (Dme)
- Taok3: implicated via orthology, IEA based on Tao (Dme)
- Aldh7a1 (aldehyde dehydrogenase 7 family, member A1): implicated via orthology, IEA based on Aldh7A1 (Dme)
- Meis3: implicated via orthology, IEA based on CUP9 (Sce)
- Ppp1cb: implicated via orthology, IEA based on GLC7 (Sce)
- Cbx7: implicated via orthology, IEA based on Pc (Dme)
- Depdc5: implicated via orthology, IEA based on IML1 (Sce)
- Stk4: implicated via orthology, IEA based on hpo (Dme)
- Dlg4: implicated via orthology, IEA based on dlg1 (Dme)
- Shmt2: implicated via orthology, IEA based on Shmt (Dme)
- Pgm3: implicated via orthology, IEA based on PCM1 (Sce)
- Cnot6: implicated via orthology, IEA based on twin (Dme)
- Lats1: implicated via orthology, IEA based on wts (Dme)
- Calml3: implicated via orthology, IEA based on CMD1 (Sce)
- Top2b: implicated via orthology, IEA based on TOP2 (Sce)
- Cenpa: implicated via orthology, IEA based on CSE4 (Sce)
- Ing2: implicated via orthology, IEA based on ing-3 (Cel)
- Ell2: implicated via orthology, IEA based on ell-1 (Cel)
- Calm3: implicated via orthology, IEA based on CMD1 (Sce)
- Tdpoz2l8: implicated via orthology, IEA based on rdx (Dme)
- LOC100911679: implicated via orthology, IEA based on rdx (Dme)
- Mtor: implicated via orthology, IEA based on TOR1 (Sce)
- Npas3: implicated via orthology, IEA based on hif-1 (Cel)
- Nfya: implicated via orthology, IEA based on nfya-1 (Cel)
- Ing3: implicated via orthology, IEA based on ing-3 (Cel)
- LOC120101040: implicated via orthology, IEA based on rdx (Dme)
- Psmd12: implicated via orthology, IEA based on RPN5 (Sce)
- Nprl2: implicated via orthology, IEA based on NPR2 (Sce)
- Kank3: implicated via orthology, IEA based on vab-19 (Cel)
- Itgb6: implicated via orthology, IEA based on pat-3 (Cel)
- Snu13l1: implicated via orthology, IEA based on SNU13 (Sce)
- Tdpoz1-ps13: implicated via orthology, IEA based on rdx (Dme)
- Hsp90aa1: implicated via orthology, IEA based on HSC82 (Sce)
- Setd2: implicated via orthology, IEA based on Set2 (Dme)
- Nipbl: implicated via orthology, IEA based on SCC2 (Sce)
- Pole: implicated via orthology, IEA based on POL2 (Sce)
- Brca2: implicated, IMP PMID:16964288; IMP (Brca2<m1Uwm>) PMID:16964288
- Arhgef1: implicated via orthology, IEA based on RhoGEF2 (Dme)
- Atp6v1c1: implicated via orthology, IEA based on Vha44 (Dme)
- Tp63: implicated via orthology, IEA based on p53 (Dme)
- Rock2: implicated via orthology, IEA based on Rok (Dme)
- Cdc42: implicated via orthology, IEA based on Cdc42 (Dme)
- Kank2: implicated via orthology, IEA based on vab-19 (Cel)
- Cdh9: implicated via orthology, IEA based on shg (Dme)
- Lsm4: implicated via orthology, IEA based on LSM4 (Sce)
- Pif1: implicated via orthology, IEA based on PIF1 (Sce)
- Tdpoz1-ps14: implicated via orthology, IEA based on rdx (Dme)
- Stat5b: implicated via orthology, IEA based on Stat92E (Dme)
- Notch3: implicated via orthology, IEA based on N (Dme), glp-1 (Cel)
- Tsx: implicated via orthology, IEA based on tag-266 (Cel)
- Erbb2: implicated via orthology, IEA based on Egfr (Dme)
- Gnpnat1: implicated via orthology, IEA based on GNA1 (Sce)
- Prox1: implicated via orthology, IEA based on pros (Dme)
- Hsdl1: implicated via orthology, IEA based on IFA38 (Sce)
- Pard3b: implicated via orthology, IEA based on baz (Dme)
- Meis2: implicated via orthology, IEA based on CUP9 (Sce)
- Myl12a: implicated via orthology, IEA based on sqh (Dme)
- Eaf2: implicated via orthology, IEA based on eaf-1 (Cel)
- Cbx4: implicated via orthology, IEA based on Pc (Dme)
- Stat1: implicated via orthology, IEA based on Stat92E (Dme)
- Cdh12: implicated via orthology, IEA based on shg (Dme)
- Ring1: implicated via orthology, IEA based on Sce (Dme)
- Ppp1cc: implicated via orthology, IEA based on GLC7 (Sce)
- Coasy: implicated via orthology, IEA based on CAB4 (Sce)
- Idh1: implicated via orthology, IEA based on Idh (Dme)
- Mettl13: implicated via orthology, IEA based on metl-13 (Cel)
- Ppp6r2: implicated via orthology, IEA based on fmt (Dme)
- Rpl27a-ps6: implicated via orthology, IEA based on RpL27A (Dme)
- Acap3: implicated via orthology, IEA based on cnt-1 (Cel)
- Dlg3: implicated via orthology, IEA based on dlg1 (Dme)
- Rab5c: implicated via orthology, IEA based on Rab5 (Dme)
- LOC102550988: implicated via orthology, IEA based on IDI1 (Sce)
- Map2k7: implicated via orthology, IEA based on hep (Dme)
- Itgb3: implicated via orthology, IEA based on pat-3 (Cel)
- Cdk2: implicated via orthology, IEA based on CDC28 (Sce)
- Mapk1: implicated via orthology, IEA based on mpk-1 (Cel), rl (Dme)
- Tial1: implicated via orthology, IEA based on Rox8 (Dme)
- Yars1: implicated via orthology, IEA based on TYS1 (Sce)
- Taok1: implicated via orthology, IEA based on Tao (Dme)
- Tdpoz1-ps4: implicated via orthology, IEA based on rdx (Dme)
- Braf: implicated via orthology, IEA based on Raf (Dme)
- Kank4: implicated via orthology, IEA based on vab-19 (Cel)
- Msh6: implicated via orthology, IEA based on MSH6 (Sce)
- Acap2: implicated via orthology, IEA based on cnt-1 (Cel)
- Atoh7: implicated via orthology, IEA based on ato (Dme)
- Atg4c: implicated via orthology, IEA based on ATG4 (Sce)
- Hsp90aa1-ps16 (heat shock protein 90 alpha family class A member 1, pseudogene 16): implicated via orthology, IEA based on HSC82 (Sce)
- Epas1: implicated via orthology, IEA based on hif-1 (Cel)
- Cdh8: implicated via orthology, IEA based on shg (Dme)
- Tbc1d10b: implicated via orthology, IEA based on MSB3 (Sce)
- Mapk8: implicated via orthology, IEA based on bsk (Dme)
- Tmem161bl1 (transmembrane protein 161B): implicated via orthology, IEA based on emei (Dme)
- Idi1: implicated via orthology, IEA based on IDI1 (Sce)
- Tdpoz1-ps11: implicated via orthology, IEA based on rdx (Dme)
- Cnot6l: implicated via orthology, IEA based on twin (Dme)
- Cenpe (centromere protein E): implicated via orthology, IEA based on cmet (Dme)
- Prkcz: implicated via orthology, IEA based on aPKC (Dme)
- Stat2: implicated via orthology, IEA based on Stat92E (Dme)
- Nsdhl: implicated via orthology, IEA based on ERG26 (Sce)
- Lats2: implicated via orthology, IEA based on wts (Dme)
- Hif3a (hypoxia inducible factor 3 subunit alpha): implicated via orthology, IEA based on hif-1 (Cel)
- LOC120101038: implicated via orthology, IEA based on rdx (Dme)
- Gdi1: implicated via orthology, IEA based on GDI1 (Sce)
- Rpl30: implicated via orthology, IEA based on RPL30 (Sce)
- Trip12: implicated via orthology, IEA based on UFD4 (Sce)
- Ppcs: implicated via orthology, IEA based on CAB2 (Sce)
- Tdpoz2l12: implicated via orthology, IEA based on rdx (Dme)
- Idi2: implicated via orthology, IEA based on IDI1 (Sce)
- Tp53: implicated via orthology, IEA based on TP53 (Hsa), p53 (Dme), tp53 (Dre)
- Timm50: implicated via orthology, IEA based on ttm2 (Dme)
- Birc2: implicated via orthology, IEA based on Diap1 (Dme)
- Tdpoz2l3: implicated via orthology, IEA based on rdx (Dme)
- Tbx2: implicated via orthology, IEA based on TBX2 (Hsa), bi (Dme)
- Bub3: implicated via orthology, IEA based on Bub3 (Dme)
- Atg4b: implicated via orthology, IEA based on ATG4 (Sce)
- Spopl: implicated via orthology, IEA based on rdx (Dme)
- Gli3: implicated via orthology, IEA based on ci (Dme)
- Ing4: implicated via orthology, IEA based on ing-3 (Cel)
- Xiap: implicated via orthology, IEA based on Diap1 (Dme)
- Tdpoz2l4: implicated via orthology, IEA based on rdx (Dme)
- Tspan5: implicated via orthology, IEA based on tsp-12 (Cel)
- Ccne2: implicated via orthology, IEA based on CycE (Dme)
